# M.vrpaaa

Organism: Caenorhabditis elegans
Source: Alliance of Genome Resources curated wild-type expression

post-embryonic cell of pedigree M.vrpaaa

Genes expressed here (2):
- scc-1 (Sister chromatid cohesion protein 1): (Nematoda Life Stage, immunohistochemistry) PMID:12808038
- sem-2 (Transcription factor sem-2): (Nematoda Life Stage, in situ reporter) PMID:21307099

Identifier: WBbt:0007198
Parent terms: is a post-embryonic cell
